GSTM4
Homo sapiens, miEAA, miRTarBase mature

microRNAs (10):
hsa-miR-16-5p, hsa-miR-3135a, hsa-miR-329-5p, hsa-miR-4464, hsa-miR-4748, hsa-miR-4774-3p, hsa-miR-507, hsa-miR-557, hsa-miR-8064, hsa-miR-8485
